Gene set: Guilty feelings 2030
Species: Homo sapiens
Database: Enrichr library UK Biobank GWAS v1
Set type: genes mapped to variants associated with a trait
Resource: https://www.ukbiobank.ac.uk/tag/gwas/

Genes (30):
- ARL17B (ARF like GTPase 17B)
- ASTN2 (astrotactin 2)
- ATAD2B (ATPase family AAA domain containing 2B)
- BMAL1 (basic helix-loop-helix ARNT like 1)
- BTN3A2 (butyrophilin subfamily 3 member A2)
- C6orf47 (chromosome 6 open reading frame 47)
- CELF4 (CUGBP Elav-like family member 4)
- CNTNAP5 (contactin associated protein family member 5)
- CRHR1 (corticotropin releasing hormone receptor 1)
- DACH1 (dachshund family transcription factor 1)
- DRD2 (dopamine receptor D2)
- ELAVL2 (ELAV like RNA binding protein 2)
- GLIS3 (GLIS family zinc finger 3)
- GRIK3 (glutamate ionotropic receptor kainate type subunit 3)
- GRM5 (glutamate metabotropic receptor 5)
- H4C13 (H4 clustered histone 13)
- KLHL29 (kelch like family member 29)
- LIN28B (lin-28 RNA binding posttranscriptional regulator B)
- LINGO1 (leucine rich repeat and Ig domain containing 1)
- MIEF1 (mitochondrial elongation factor 1)
- MSRA (methionine sulfoxide reductase A)
- MTTP (microsomal triglyceride transfer protein)
- MUC22 (mucin 22)
- PRKCA (protein kinase C alpha)
- RPP21 (ribonuclease P subunit p21)
- SCAND3 (SCAN domain containing 3)
- SEC61G (SEC61 translocon subunit gamma)
- SLC17A1 (solute carrier family 17 member 1)
- XKR6 (XK related 6)
- YLPM1 (YLP motif containing 1)
